Organism: Homo sapiens
Source: Enrichr library Virus-Host PPI P-HIPSTer 2020
Set type: human proteins that interact, or are predicted to interact, with a virus or viral protein
Resource: http://phipster.org/

Genes (23):
- YWHAE (tyrosine 3-monooxygenase/tryptophan 5-monooxygenase activation protein epsilon)
- YWHAB (tyrosine 3-monooxygenase/tryptophan 5-monooxygenase activation protein beta)
- ESR1 (estrogen receptor 1)
- STAT1 (signal transducer and activator of transcription 1)
- STAT3 (signal transducer and activator of transcription 3)
- EP300 (EP300 lysine acetyltransferase)
- YWHAZ (tyrosine 3-monooxygenase/tryptophan 5-monooxygenase activation protein zeta)
- ELAVL1 (ELAV like RNA binding protein 1)
- SRC (SRC proto-oncogene, non-receptor tyrosine kinase)
- FN1 (fibronectin 1)
- APP (amyloid beta precursor protein)
- VCAM1 (vascular cell adhesion molecule 1)
- B2M (beta-2-microglobulin)
- EGFR (epidermal growth factor receptor)
- YWHAQ (tyrosine 3-monooxygenase/tryptophan 5-monooxygenase activation protein theta)
- YWHAH (tyrosine 3-monooxygenase/tryptophan 5-monooxygenase activation protein eta)
- EZR (ezrin)
- ARHGEF4 (Rho guanine nucleotide exchange factor 4)
- BAG3 (BAG cochaperone 3)
- CDK2 (cyclin dependent kinase 2)
- YWHAG (tyrosine 3-monooxygenase/tryptophan 5-monooxygenase activation protein gamma)
- SFN (stratifin)
- GRB2 (growth factor receptor bound protein 2)

Set: Human papillomavirus type 68a E6 protein
